Organism: Homo sapiens
Source: DGIdb

Targets (4):
- TSPO (translocator protein): NCI
- NFE2L2 (NFE2 like bZIP transcription factor 2): NCI
- GCG (glucagon): NCI
- FGF2 (fibroblast growth factor 2): NCI

Compound: PYRAZOLE
